Organism: Mus musculus (genes given as human orthologs)
Source: ChEA3, literature ChIP-seq library
Content: genes bound by the factor in one published ChIP-seq study

Putative targets (1235):
AARS1, ABCA3, ABCA7, ABCC4, ABCE1, ABHD11, ABTB2, ACAA1, ACBD4, ACMSD, ACO2, ACOT7, ACOXL, ACTG1, ACTR10, ACTR2, ADAM19, ADAMTS13, ADAMTS6, ADAP1, ADAP2, ADARB1, ADD1, ADD3, ADGRG4,
ADM, ADORA2A, ADORA3, ADPRHL1, AEBP2, AFF4, AGAP3, AGER, AGFG1, AHDC1, AHI1, AHNAK, AIF1, AIG1, AIMP2, AJUBA, AKAP10, AKAP7, ALDH16A1, ALDH18A1, ALG14, ALOXE3, ALPK1, ALS2, AMHR2,
AMIGO1, AMIGO2, ANAPC1, ANKIB1, ANKMY1, ANKS1A, ANXA1, ANXA13, ANXA5, ANXA7, AP1M1, AP1M2, AP1S1, AP3D1, APAF1, APOF, APOL6, ARF4, ARF6, ARHGAP17, ARHGAP25, ARHGAP30, ARHGEF3, ARHGEF5, ARHGEF9,
ARID3A, ARID5A, ARID5B, ARIH1, ARIH2, ARL1, ARL10, ARL13B, ARL5B, ARMCX3, ARRDC2, ASB2, ASXL1, ATAD5, ATF3, ATF6, ATF7IP, ATN1, ATP11B, ATP13A2, ATP2A2, ATP5F1D, ATP5MC1, ATP5PO, ATP6V0D2,
ATP6V1A, ATP8B4, ATXN7L2, AXL, B2M, B3GNT2, B3GNT8, B4GALT5, BABAM2, BANP, BARD1, BARX1, BCKDHB, BCL11B, BCL2L1, BCL2L11, BCL6, BCLAF1, BCO2, BEST1, BET1, BHLHE40, BIRC3, BIRC6, BMPER,
BMPR1A, BNIP2, BOLA1, BOLA2, BPHL, BRCA1, BRD2, BRS3, BST2, BTBD9, BYSL, C12orf57, C1D, C1S, C3, CABLES2, CALR, CAMK2A, CAMSAP2, CAMTA1, CAPRIN1, CAPZA1, CASP1, CASP3, CASP8,
CAST, CATSPER2, CBARP, CBFB, CBLB, CCND2, CCND3, CCNF, CCNL1, CCNT2, CCR4, CCR7, CD226, CD247, CD274, CD300LB, CD40LG, CD47, CD52, CD53, CD69, CD82, CD83, CD86, CDC20,
CDC37, CDC50A, CDC6, CDC7, CDH17, CDHR5, CDK19, CDK9, CDKN2D, CDS2, CDYL2, CEBPD, CELA1, CELF6, CFAP100, CHD2, CHIT1, CHKB, CHMP4B, CHSY1, CIB3, CIC, CISH, CLCF1, CLIC1,
CLPX, CMTM6, CNDP2, CNGA4, CNIH4, CNOT4, COMTD1, COPG1, COPS4, COPS7B, COQ3, CORO1A, COX7A2, CPD, CPEB4, CPT1B, CR2, CRABP2, CREB1, CREB3L4, CRTAM, CRY2, CRYBB1, CRYBG2, CSDE1,
CSRNP1, CTDNEP1, CTDSP1, CTLA4, CTSB, CTSD, CTSE, CTSW, CTTNBP2NL, CUBN, CXCL10, CXCL11, CXCR2, CXCR6, CYB561D1, CYBA, CYSLTR1, CYTIP, DAB2, DAP, DARS2, DBP, DCAF7, DCLK1, DDAH2,
DDR1, DDX19B, DDX24, DDX5, DEK, DENND5A, DGAT1, DGKA, DGKG, DNAJB1, DNAJB5, DNAJC5, DNM3, DNM3OS, DNMT1, DNMT3A, DNMT3L, DOCK10, DOT1L, DPAGT1, DPH5, DPYSL2, DRC8, DTX3L, DTYMK,
DUSP12, DUSP22, DVL2, DXO, DYRK2, E2F3, EBP, ECE1, EDF1, EEF1D, EFNA5, EGR2, EIF2AK1, EIF2AK4, EIF4E3, EIF4ENIF1, EIF4G3, EIF5A, ELANE, ELF4, ELK3, ELK4, ELMO1, ELMO2, ELOC,
ELOVL1, EMB, EML4, EMP1, ENPP4, ENTPD4, ENY2, EPHA1, ERCC1, ERF, ESM1, ESPN, ESRP2, ETFB, ETV3, ETV6, EXOC2, EXT2, EZH2, FANCM, FARS2, FARSA, FAS, FASTK, FBXL19,
FBXO17, FBXO2, FBXO30, FBXO44, FCMR, FFAR4, FGR, FHIT, FHL3, FIBP, FIZ1, FKBP1A, FKBP3, FLNB, FLOT1, FLYWCH1, FOS, FOSL1, FOSL2, FOXP3, FRAT2, FRMD4B, FRMD6, FSCN2, FTH1,
FTO, FURIN, FUT4, FXYD4, FYCO1, GABARAP, GABRR3, GADD45A, GADD45B, GADD45G, GALNS, GALNT3, GALNT6, GALNT7, GATAD2A, GBP1, GBP2, GBP4, GBP5, GCNT3, GDF9, GFI1, GFPT1, GFRA1, GFUS,
GGA1, GIMAP1, GIMAP4, GIMAP5, GIMAP7, GIP, GKAP1, GLG1, GLIPR1, GMFG, GNA14, GNAI2, GNAQ, GNG8, GNPDA2, GOLGA7, GOT1, GPATCH2, GPATCH4, GPHA2, GPM6B, GPR146, GPR15, GPR18, GPR33,
GPR4, GPR65, GPS2, GRAP, GRK2, GRK4, GRPEL1, GSDMA, GSK3A, GSR, GSTT2, GTF2A2, GYG1, GYPC, GZMB, H1-1, H1-2, H1-6, H2AC11, H2AC12, H2AC15, H2AC20, H2AC25, H2AC4, H2AC6,
H2AX, H2BC11, H2BC12, H2BC15, H2BC21, H2BC26, H2BC27P, H2BC3, H2BC4, H2BP2, H3C1, H3C2, H3C3, H4C1, H4C12, H4C14, H4C2, H4C3, H4C9, HABP2, HARS2, HEMK1, HES7, HEXIM1, HFE,
HIF1A, HMBS, HNRNPF, HNRNPR, HNRNPUL1, HOOK2, HP1BP3, HS2ST1, HSF2, HSF2BP, HSP90B1, HSPB6, HTATSF1, HUWE1, ICAM1, ICOS, ICOSLG, IDH1, IER3, IFI27, IFI35, IFITM3, IFNA1, IFNA2, IFNA4,
IFNA5, IFNAR2, IFNG, IFT27, IFT80, IGFBP6, IGSF8, IKBKE, IL10, IL10RA, IL12RB1, IL12RB2, IL13RA1, IL17F, IL17RA, IL18R1, IL18RAP, IL21, IL23A, IL23R, IL24, IL2RA, IL33R, IL6, IL6ST,
IL7R, ING5, INPP5B, IQSEC2, IRAG2, IRAK2, IRAK4, IRF1, IRF2, IRF4, IRF7, IRF8, IRF9, IRGC, IRGM, IRX3, ISG20L2, ITGAL, ITIH5, ITPR1, JAML, JUN, JUNB, KARS1, KATNB1,
KBTBD11, KCNA3, KCNC1, KCNN1, KCNN4, KCNQ5, KCTD13, KDM2B, KDM5A, KDM5C, KDM6B, KDSR, KHDRBS1, KIF3B, KIFC1, KISS1R, KLF7, KLHL5, KLK6, KLRC1, KLRC2, KLRC3, KLRK1, KMO, KMT2A,
KMT2B, KNTC1, KPNA6, KPNB1, KREMEN2, KRIT1, KRR1, L2HGDH, L3MBTL3, LAG3, LAMC1, LCMT1, LCN10, LCN2, LCP1, LCP2, LDHD, LEAP2, LETMD1, LFNG, LHX6, LIF, LILRB4, LIM2, LIME1,
LIPE, LIPH, LIX1, LPP, LPXN, LRP8, LRRC8C, LSM11, LSM4, LTA, LTB, LTBR, LUC7L, LY9, LYSMD1, LZTS2, MAD2L2, MAF, MAFF, MAG, MAGIX, MAGOH, MAP3K5, MAP3K8, MAPK14,
MAPK6, MAPKAPK3, MASP2, MATR3, MAX, MAZ, MB, MBD2, MBNL2, MCL1, MCM3, MDC1, MDM4, MED22, MED26, MED29, MEF2C, MEFV, MERTK, MESD, METTL4, MFHAS1, MGAT1, MIDN, MLLT3,
MLLT6, MLXIPL, MMGT1, MMP14, MNT, MOB3A, MOB3C, MOV10, MOXD2P, MPP4, MPZL2, MRM3, MRPL17, MRPL18, MRPL4, MRPL43, MRPL44, MRPL52, MSH5, MSS51, MT1A, MT2A, MT4, MTERF4, MTRF1,
MUC1, MVD, MVP, MYC, MYCT1, MYD88, MYL1, MYLIP, MYO1G, MYO3B, MYO5A, MYSM1, NAA16, NAA30, NAB2, NAMPT, NAPRT, NBR1, NCALD, NCAPH, NDEL1, NDUFA3, NDUFV1, NDUFV2, NECAP1,
NEDD4, NEK11, NEK7, NEK8, NELFA, NEU3, NFAT5, NFATC3, NFE2L1, NFIA, NFIL3, NFKB2, NFU1, NFXL1, NHERF1, NHP2, NIBAN1, NIPA1, NIPSNAP3A, NKG7, NOD2, NPAS4, NQO2, NR1D1, NR2E3,
NR5A1, NR6A1, NRAS, NRM, NSD3, NSF, NSFL1C, NSMCE1, NSUN6, NT5E, NUCB1, NUDCD1, NUDT13, NUDT21, NUDT5, NUDT8, NUP153, NUP210, NUP93, NUP98, NUSAP1, NVL, OAZ1, OBP2A, OLR1,
OMD, OPA3, OPRM1, OSBPL1A, OSBPL8, OSBPL9, OSCAR, OSM, OSTN, OTUD1, OTUD4, OVOL2, P2RX3, P2RX4, P2RX6, P2RX7, P2RY12, P4HA3, PAIP2, PAK2, PAK6, PAN2, PANK2, PAQR4, PARK7,
PARP11, PARP6, PARP9, PASK, PCGF5, PCNA, PDCD4, PDE11A, PDE6D, PDIA3, PDZK1IP1, PECAM1, PELO, PER1, PER3, PEX10, PGM2L1, PHACTR1, PHF1, PHF11, PHF12, PHF20, PHF23, PHF5A, PHF6,
PICALM, PIGN, PIGX, PIK3CA, PIK3R5, PIKFYVE, PIN4, PIP5KL1, PJA2, PKM, PKP3, PLAC8, PLAGL2, PLEC, PLEKHG2, PLP2, PLSCR1, PMEPA1, PML, PNP, PNPT1, POFUT1, POLD4, POLG2, POLI,
POLK, PON2, POP4, PORCN, PPA1, PPIL2, PPM1K, PPP1CB, PPP1R13B, PPP1R15B, PPP1R3F, PPP2R5B, PPP2R5E, PPP3CC, PPRC1, PRAM1, PRDM15, PRDX2, PRDX6, PRICKLE3, PRKCQ, PRLHR, PRM1, PRM2, PRM3,
PROS1, PRP4K, PRPF18, PRPF31, PRPS1, PRRC2A, PRRG4, PRSS12, PRTN3, PSD, PSEN1, PSENEN, PSMA3, PSMB8, PSMB9, PSMC5, PSMD3, PSME1, PSME2, PTBP3, PTCH1, PTGER4, PTGES2, PTGIR, PTGR2,
PTPN2, PTPN6, PTPRE, PTS, PVT1, PXMP2, PYCR3, PYM1, QARS, R3HDM1, RAB10, RAB19, RAB20, RAB27A, RAB37, RAB4B, RAB5A, RAB5C, RAB8B, RABGAP1L, RAC2, RAD51B, RANBP2, RAP2A, RAP2B,
RAPGEF6, RARA, RASSF4, RASSF5, RBBP6, RBBP9, RBKS, RBL1, RBM14, RBM15, RBM27, RBM3, RBM4, RBPJ, RCAN3, RCHY1, RCOR1, RDM1, RER1, REXO4, RGS1, RGS3, RHOQ, RHOV, RIBC1,
RIOK1, RIOK2, RIOK3, RIOX2, RIPK1, RIPK2, RNASEH2A, RNF149, RNF157, RNF166, RNF182, RNF186, RNF31, RNH1, RNPEPL1, RPL23A, RPL27, RPS25, RPS6KA3, RSBN1L, RTKN2, RUFY1, RUNX1, RUNX3, RYBP,
S100A10, S1PR2, S1PR3, SAMHD1, SATB1, SCAF11, SCAND1, SCLY, SCNM1, SCO1, SCRT1, SDC4, SDF2, SDF4, SDHB, SEC23B, SEC23IP, SEMA3B, SEMA4A, SEMA4F, SEMA4G, SEMA6B, SEMA7A, SEPHS2, SERPINB9,
SERPINE1, SERPING1, SESN2, SF3A3, SGMS1, SH2B3, SH2D3C, SH3BP1, SH3BP2, SH3BP5, SHISA5, SHOC2, SIAH2, SINHCAF, SIRT4, SKAP2, SKIC2, SLA, SLAMF1, SLAMF7, SLAMF8, SLC11A1, SLC12A3, SLC13A1, SLC1A2,
SLC1A4, SLC24A5, SLC25A19, SLC25A30, SLC25A51, SLC26A8, SLC26A9, SLC29A2, SLC2A1, SLC35F5, SLC37A4, SLC39A1, SLC39A10, SLC39A4, SLC39A8, SLC41A1, SLC43A3, SLC4A2, SLC7A4, SLC7A7, SLC9D1, SLX1B, SMAP2, SMARCD2, SMC1A,
SMC3, SMC4, SMC6, SMPDL3B, SNAI3, SNED1, SNF8, SNRNP200, SNRPA, SNU13, SNX10, SNX25, SOAT2, SOCS1, SOCS3, SOS2, SOX6, SPATA2, SPCS2, SPHK1, SPHK2, SPRED1, SPRED2, SPSB2, SREBF1,
SREBF2, SRGAP2, SRI, SRM, SRP14, SRRM1, SRSF10, SSRP1, ST6GALNAC4, ST6GALNAC5, ST7, ST8SIA1, STAG1, STAT1, STAT2, STAT3, STAT4, STAT5A, STAT5B, STAT6, STK11IP, STN1, STOML1, STX11, STYK1,
SUGCT, SUPT4H1, SURF1, SURF2, SURF4, SURF6, SV2A, SYNE1, SYNGAP1, SYT11, TAF11, TAF12, TAF4B, TAF5, TAP1, TAP2, TARDBP, TARS1, TBC1D1, TBC1D14, TBC1D15, TBC1D25, TBC1D5, TBX10, TBXAS1,
TCAM1P, TCEAL9, TCP1, TENT2, TERF2IP, TES, TEX12, TEX15, TFPI, TFPT, TG, TGFB1, TGFBR2, TGFBR3, THBS3, THRA, THY1, TIFA, TIMM9, TIMP2, TIPE2, TJP1, TLE3, TLNRD1, TLR6,
TM9SF4, TMCO4, TMED10, TMEM33, TMEM51, TMEM62, TMEM70, TMEM71, TMOD4, TNF, TNFRSF18, TNFRSF25, TNFRSF4, TNFRSF8, TNFRSF9, TNFSF10, TNFSF11, TNFSF14, TNFSF8, TNP2, TNRC6B, TNS1, TOM1L2, TONSL, TOPORS,
TOR1A, TOR1AIP1, TOR1AIP2, TOR1B, TPD52L2, TPI1, TPST1, TPST2, TPT1, TPT1P1, TPX2, TRAF1, TRAF2, TRAPPC4, TREML2, TREX1, TRIB2, TRIM16, TRIM17, TRIM2, TRIM21, TRIM27, TRIM39, TRIM46, TRIM69,
TRIM9, TRIP4, TRMT10A, TRPM6, TRPS1, TSPYL3, TTBK1, TTC21A, TTC7A, TTYH3, TUBA8, TUBB2A, TUBGCP5, TULP2, TWNK, TXLNA, TXN2, TXNL4A, TXNRD1, TYK2, UBB, UBE2L3, UBL7, UBLCP1, UBR1,
UBXN11, UBXN4, UFC1, UGDH, UPK1A, UPK3B, UQCRC2, USF1, USP19, USP21, USP25, USP38, USP5, UTS2B, UXT, VAMP3, VAT1, VDAC2, VGLL4, VIM, VMP1, VPS28, VPS37B, VPS54, VRK1,
VRK3, VWA5A, WARS1, WARS2, WASL, WBP11, WDFY1, WDR1, WDR36, WDR44, WDR48, WHR1, WNT1, WNT10B, XPO1, XRCC6, YPEL1, ZAP70, ZBP1, ZBTB1, ZBTB25, ZBTB32, ZC3HAV1, ZDHHC20, ZFAND5,
ZFAND6, ZFP1, ZFP36, ZFP36L1, ZFP62, ZFYVE26, ZGPAT, ZNF292, ZNRF1, ZPBP2

Experiment (factor, PMID, method, cell type, species): STAT4 19710469 CHIPCHIP TH1 MOUSE
